Organism: Homo sapiens
Source: Probes & Drugs

Targets (8):
- MAPT (microtubule associated protein tau): biochemical pActivity 4.7
- KMT2A (lysine methyltransferase 2A): biochemical pActivity 5.0
- CFTR (CF transmembrane conductance regulator): cellular pActivity 6.15
- ALDH1A1 (aldehyde dehydrogenase 1 family member A1): biochemical pActivity 4.4
- MEN1 (menin 1): biochemical pActivity 5.0
- HTT (huntingtin): biochemical pActivity 5.2
- LMNA (lamin A/C): biochemical pActivity 5.45
- RORC (RAR related orphan receptor C): biochemical pActivity 4.95

Compound: CFTR corrector 12
